RMDDL
Caenorhabditis elegans, Alliance of Genome Resources curated wild-type expression

Ring motor neuron/interneuron, many synapses

Identifier: WBbt:0005039
Parent terms: is a RMD; is a head neuron; is a embryonic cell; part of ventral ganglion (ant)

Genes expressed here (58):
- acc-1 (Acetylcholine-gated chloride channel subunit acc-1;Ligand-gated ion channel 50): (Nematoda Life Stage, in situ reporter) PMID:26705699
- ace-3 (Carboxylic ester hydrolase): (Nematoda Life Stage, in situ reporter) PMID:26705699
- ace-4 (Carboxylic ester hydrolase): (Nematoda Life Stage, in situ reporter) PMID:26705699
- acr-5 (Acetylcholine receptor subunit alpha-type acr-5): (Nematoda Life Stage, in situ reporter) PMID:33378642
- add-1 (Adducin-related protein 1;Class II aldolase/adducin N-terminal domain-containing protein): (Nematoda Life Stage, in situ reporter) PMID:22307086
- ast-1 (Transcription factor ast-1): (Nematoda Life Stage, in situ reporter) PMID:16584723
- C15C8.4 (Alpha-2-macroglobulin RAP C-terminal domain-containing protein): (Nematoda Life Stage, in situ reporter) PMID:33378642
- casy-1 (Calsyntenin C-terminal domain-containing protein;Secreted calsyntenin-1): (Nematoda Life Stage, in situ reporter) PMID:19287492
- ceh-100 (Homeobox domain-containing protein): (L4 larva Ce, expression assay) PMID:32814896
- ceh-21 (Homeobox protein ceh-21): (L4 larva Ce, in situ reporter) PMID:32814896
- ceh-30 (Homeobox protein ceh-30): (L4 larva Ce, in situ reporter) PMID:32814896
- ceh-32 (Homeobox protein ceh-32): (L4 larva Ce, expression assay) PMID:32814896
- ceh-38 (Homeobox protein ceh-38;One cut domain family member): (L4 larva Ce, in situ reporter) PMID:32814896
- ceh-39 (Homeobox protein ceh-39): (L4 larva Ce, in situ reporter) PMID:32814896
- ceh-41 (Homeobox domain-containing protein): (L4 larva Ce, in situ reporter) PMID:32814896
- ceh-44 (Homeobox protein cut-like ceh-44): (L4 larva Ce, expression assay) PMID:32814896
- ceh-48 (One cut domain family member): (L4 larva Ce, in situ reporter) PMID:32814896
- ceh-58 (Homeobox domain-containing protein): (L4 larva Ce, expression assay) PMID:32814896
- ceh-6 (Homeobox protein ceh-6): (Nematoda Life Stage, immunohistochemistry) PMID:11171402; (L4 larva Ce, in situ reporter) PMID:32814896
- ceh-74 (Homeobox domain-containing protein): (L4 larva Ce, in situ reporter) PMID:32814896
- ceh-82 (Homeobox domain-containing protein): (L4 larva Ce, in situ reporter) PMID:32814896
- ceh-88 (Homeobox domain-containing protein): (L4 larva Ce, in situ reporter) PMID:32814896
- ceh-89 (Homeodomain-only protein): (L4 larva Ce, expression assay) PMID:32814896
- cho-1 (High-affinity choline transporter 1): (Nematoda Life Stage, in situ reporter) PMID:26705699; (Nematoda Life Stage, in situ reporter) PMID:33378642
- dop-6 (G-protein coupled receptors family 1 profile domain-containing protein): (Nematoda Life Stage, in situ reporter) PMID:27984591; (Nematoda Life Stage, in situ reporter) PMID:33378642
- efn-2 (Ephrin RBD domain-containing protein): (Nematoda Life Stage, in situ reporter) PMID:23979582
- egl-4 (cGMP-dependent protein kinase;cGMP-dependent protein kinase egl-4): (Nematoda Life Stage, in situ reporter) PMID:12571101; (Nematoda Life Stage, in situ reporter) PMID:12495624
- glr-1 (Glutamate receptor 1): (Nematoda Life Stage, expression assay) PMID:7477294; (Nematoda Life Stage, in situ reporter) PMID:33378642; 1 more
- glr-2 (Glutamate receptor 2): (Nematoda Life Stage, in situ reporter) PMID:15371514; (Nematoda Life Stage, in situ reporter) PMID:11222641
- glr-4 (GLutamate Receptor family (AMPA)): (Nematoda Life Stage, in situ reporter) PMID:33378642; (Nematoda Life Stage, in situ reporter) PMID:11222641
- grk-2 (G protein-coupled receptor kinase 2): (Nematoda Life Stage, in situ reporter) PMID:28968387
- lad-2 (Ig-like domain-containing protein;Neuroglian): (Nematoda Life Stage, in situ reporter) PMID:33378642
- lgc-51 (Ligand-Gated ion Channel): (Nematoda Life Stage, in situ reporter) PMID:34388373
- lgc-52 (Ligand-gated ion channel 50): (Nematoda Life Stage, in situ reporter) PMID:34388373
- lin-41 (Protein lin-41): (Nematoda Life Stage, expression assay) PMID:35622497
- mgl-1 (G-protein coupled receptors family 3 profile domain-containing protein;putative metabotropic glutamate receptor mgl-1): (Nematoda Life Stage, in situ reporter) PMID:28807780; (Nematoda Life Stage, in situ reporter) PMID:18680713; 2 more
- mpz-1 (PDZ domain-containing protein): (Nematoda Life Stage, in situ reporter) PMID:16890216
- msi-1 (RNA-binding protein Musashi homolog 1): (Nematoda Life Stage, in situ reporter) PMID:24630719
- nmr-1 (LITAF domain-containing protein): (Nematoda Life Stage, in situ reporter) PMID:33378642
- nsy-7 (Transcription factor nsy-7): (L4 larva Ce, in situ reporter) PMID:32814896
- pxf-1 (Rap guanine nucleotide exchange factor;Rap guanine nucleotide exchange factor 2): (Nematoda Life Stage, in situ reporter) PMID:15525675
- rig-1 (neuRonal IGCAM): (Nematoda Life Stage, in situ reporter) PMID:19341471
- rig-5 (Ig-like domain-containing protein): (3-fold embryo Ce, in situ reporter) PMID:25603799; (larva Ce, in situ reporter) PMID:25603799; 1 more
- rig-6 (Contactin rig-6): (Nematoda Life Stage, in situ reporter) PMID:19341471
- sax-3 (Protein sax-3): (Nematoda Life Stage, in situ reporter) PMID:33378642
- ser-1 (G-protein coupled receptors family 1 profile domain-containing protein): (Nematoda Life Stage, in situ reporter) PMID:16890216
- ser-2 (G-protein coupled receptors family 1 profile domain-containing protein;Tyramine receptor Ser-2): (Nematoda Life Stage, in situ reporter) PMID:33378642
- srr-3 (Gustatory receptor): (Nematoda Life Stage, in situ reporter) PMID:29293491
- srv-32 (G-protein coupled receptors family 1 profile domain-containing protein): (Nematoda Life Stage, in situ reporter) PMID:33378642
- unc-17 (Vesicular acetylcholine transporter unc-17): (Nematoda Life Stage, in situ reporter) PMID:26705699
- unc-42 (Homeobox protein unc-42): (Nematoda Life Stage, expression assay) PMID:34165428; (L4 larva Ce, expression assay) PMID:32814896; 2 more
- unc-46 (Lysosome-associated membrane glycoprotein 5): (Nematoda Life Stage, in situ reporter) PMID:27740909
- unc-7 (Innexin;Innexin unc-7): (Nematoda Life Stage, in situ reporter) PMID:19621339
- unc-8 (Degenerin unc-8): (Nematoda Life Stage, in situ reporter) PMID:33378642
- vem-1 (Protein vem-1): (Nematoda Life Stage, in situ reporter) PMID:15483120
- wrk-1 (Ig-like domain-containing protein): (Nematoda Life Stage, in situ reporter) PMID:19341471
- zag-1 (Zinc finger E-box-binding homeobox protein zag-1): (L4 larva Ce, in situ reporter) PMID:32814896
- zfh-2 (Zinc Finger and Homeobox;Zinc finger homeobox protein 4;Zinc finger protein): (L4 larva Ce, expression assay) PMID:32814896
